# PMC3109866__F1

Organism: Homo sapiens
Source: Harmonizome dataset PFOCR Pathway Figure Associations 2023
Set type: pathway

Converging Pathways in Lifespan Regulation (Pathway Figure Optical Character Recognition, )

Genes (8):
- IST1 (IST1 factor associated with ESCRT-III)
- PDK1 (pyruvate dehydrogenase kinase 1)
- PTEN (phosphatase and tensin homolog)
- RHEB (Ras homolog, mTORC1 binding)
- RICTOR (RPTOR independent companion of MTOR complex 2)
- SGK1 (serum/glucocorticoid regulated kinase 1)
- TSC1 (TSC complex subunit 1)
- TSC2 (TSC complex subunit 2)

Study: PMC3109866
Link: https://pfocr.wikipathways.org/figures/PMC3109866__F1.html
